# Epigenetic regulation of gene expression

Organism: Homo sapiens
Source: Harmonizome dataset Reactome Pathways 2014
Set type: pathway

Genes (92):
AEBP2, ARID4B, BAZ2A, CCNH, CDK7, DNMT1, DNMT3A, DNMT3B, DNMT3L, EED, ERCC2, ERCC3, EZH2, GTF2H1, GTF2H2, GTF2H3, GTF2H4, H2AB1, H2AC14, H2AC18, H2AC20, H2AC4, H2AC6, H2AC7, H2AX,
H2AZ1, H2BC1, H2BC11, H2BC12, H2BC12L, H2BC13, H2BC14, H2BC15, H2BC17, H2BC21, H2BC26, H2BC3, H2BC4, H2BC5, H2BC9, H3-3A, H3C1, H3C15, H4C1, HDAC1, HDAC2, JARID2, MBD2, MNAT1, MTF2,
PHF1, PHF19, POLR1A, POLR1B, POLR1C, POLR1D, POLR1E, POLR1F, POLR1G, POLR1H, POLR2E, POLR2F, POLR2H, POLR2K, POLR2L, RBBP4, RBBP7, RRP8, SAP130, SAP18, SAP30, SAP30BP, SAP30L, SIN3A, SIN3B,
SIRT1, SMARCA5, SUDS3, SUV39H1, SUZ12, TAF1A, TAF1B, TAF1C, TAF1D, TBP, TDG, TET1, TET2, TET3, TTF1, UBTF, UHRF1

Link: http://www.reactome.org/PathwayBrowser/#/R-HSA-212165
